Relations of Homo sapiens PPP2CA in MSigDB transcription factor motif sets, through Pathway Commons

PPP2CA has its expression controlled by ATF3; BACH1; BACH2; CEBPA; ESRRA; JUN [PMID 23288922]; MAFG; NF1; NFE2; NFE2L1; NRF1; POU2F1; RORA; VSX1; YY1.